Curated Gene Ontology annotations of one organism
Evidence codes: EXP inferred from experiment; ISS sequence or structural similarity

extracellular region (cellular component, GO:0005576)
- ORF2 (Pro-secreted protein ORF2): located in, EXP PMID:29669922

host cell Golgi apparatus (cellular component, GO:0044177)
- ORF2: located in, ISS

host cell cytoplasm (cellular component, GO:0030430)
- ORF1 (Non-structural polyprotein pORF1): located in, ISS
- ORF2: located in, EXP PMID:29669922

host cell endoplasmic reticulum (cellular component, GO:0044165)
- ORF2: located in, ISS

host cell endoplasmic reticulum membrane (cellular component, GO:0044167)
- ORF3 (Protein ORF3): located in, ISS

host cell nucleus (cellular component, GO:0042025)
- ORF2: located in, ISS

host cell plasma membrane (cellular component, GO:0020002)
- ORF3: located in, ISS

host cell surface (cellular component, GO:0044228)
- ORF2: located in, ISS

Organism: Hepatitis E virus US2
